Actinemys marmorata: curated Gene Ontology annotations
Source: UniProt-GOA
Evidence codes: ISS sequence or structural similarity

mitochondrial inner membrane (cellular component, GO:0005743)
- MT-CYB (Cytochrome b): located in, ISS
